Set: rab21
Species: Homo sapiens
Database: Harmonizome dataset GeneRIF Biological Term Annotations
Description: RAB21, member RAS oncogene family. This gene belongs to the Rab family of monomeric GTPases, which are involved in the control of cellular membrane traffic. The encoded protein plays a role in the targeted trafficking of integrins via its association with integrin alpha tails. As a consequence, the encoded protein is involved in the regulation of cell adhesion and migration. [provided by RefSeq, Aug 2013] (NCBI Entrez Gene Database, 23011)
Set type: biological term
Association: gene-biological term associations from literature-supported statements describing functions of genes
Measurement: association by literature curation

Genes (5):
RAB21, ANKRD27, VAMP7, EGFR, RABGEF1
